Organism: Homo sapiens
Source: Enrichr library Rummagene transcription factors
Set type: gene sets mined from supplementary tables of open-access papers
Resource: https://rummagene.com/

Genes (1599):
ABCA12, ABCA3, ABCA5, ABCB10, ABCD2, ABLIM2, ABLIM3, ACACA, ACADL, ACADSB, ACE, ACP1, ACP3, ACSL6, ACSM3, ACTA2, ACTN1, ACTN4, ACTR3B, ADAM11, ADAM21, ADAM22, ADAM23, ADAMTS3, ADAMTS5,
ADAMTS6, ADAMTS9, ADARB1, ADCY1, ADD2, ADD3, ADGRB3, ADGRF5, ADGRV1, ADRB2, AFF2, AGGF1, AHI1, AIF1, AJUBA, AK9, AKAP1, AKAP11, ALB, ALDH2, ALG3, ALKAL1, ALOX5, ALS2, AMBN,
AMOT, AMOTL1, AMOTL2, AMY1A, AMY1B, AMY1C, AMY2A, AMY2B, ANK3, ANKHD1, ANKHD1-EIF4EBP3, ANKIB1, ANKRD1, ANKRD10, ANKRD11, ANKRD26, ANKRD6, ANKS6, ANP32E, ANTXR1, ANXA2, ANXA2P2, ANXA8, ANXA8L1, AOPEP,
AP1S2, APAF1, APC, APCDD1, APLF, APOBEC2, APOM, APPBP2, AR, ARAP1, ARC, ARF3, ARFGEF3, ARHGAP4, ARHGAP42, ARHGDIB, ARHGEF16, ARHGEF39, ARID5B, ARL6IP1, ARMC8, ARMCX3, ARRDC3, ARRDC4, ASAP1,
ASCC3, ASPH, ASPM, ASTN2, ASXL3, ATE1, ATF2, ATF4, ATF7IP2, ATM, ATOH7, ATP10A, ATP10D, ATP11C, ATP2A2, ATP5MC3, ATP6V1B1, ATP6V1C2, ATP7A, ATP7B, ATRNL1, ATRX, AVIL, B2M, B4GALT1,
B4GALT6, BACE1, BAIAP2, BANP, BATF3, BAX, BBC3, BBOF1, BCKDHB, BCL2L11, BCLAF3, BEAN1, BEST1, BEX1, BEX2, BHLHE40, BIRC5, BLNK, BLOC1S2, BLTP1, BLTP3A, BMP3, BMP6, BMPR2, BRCA1,
BRCA2, BRF2, BRI3, BRIP1, BRMS1L, BST2, BTG1, BTG2, BUD23, C1QTNF2, C1QTNF6, C3AR1, C5, CA3, CABCOCO1, CABP1, CABP7, CABYR, CALB1, CALCA, CALR3, CAPS2, CAPZA2, CARD14, CARF,
CASP4, CASP5, CAST, CATSPER1, CAVIN1, CCAR1, CCDC171, CCDC178, CCDC191, CCDC68, CCDC88A, CCL2, CCL25, CCL26, CCN1, CCN2, CCNA1, CCNB2, CCNB3, CCND1, CCND2, CCNT2, CCP110, CCSER2, CCT5,
CCT8, CD164, CD209, CD247, CD37, CD44, CD68, CD72, CD86, CDADC1, CDC25B, CDCP1, CDH10, CDH24, CDK12, CDK18, CDK5R2, CDK6, CDKN1B, CDKN2A, CDKN2B, CDT1, CDV3, CEACAM1, CEACAM5,
CEACAM6, CEACAM7, CEBPB, CELF2, CELF6, CEMIP, CENPN, CEP128, CEP350, CEP44, CFAP263, CFAP45, CFAP70, CFAP97, CFL2, CFTR, CGA, CGB1, CGB2, CGB3, CGB5, CGB7, CGB8, CGGBP1, CGN,
CHAF1B, CHCHD3, CHCHD7, CHD2, CHODL, CHRM2, CHST5, CHST6, CHURC1, CILK1, CILP, CIP2A, CITED1, CKAP2, CKMT2, CLCA2, CLCN3, CLCN4, CLDN11, CLDN5, CLEC2D, CLGN, CLMP, CLTC, CLTRN,
CMTM6, CNDP1, CNGA1, CNGB1, CNR1, CNTLN, CNTN1, CNTN4, COL12A1, COL14A1, COL17A1, COL18A1, COL19A1, COL25A1, COL2A1, COL4A3, COL4A4, COLGALT2, COMMD4, COMMD6, COQ2, COTL1, COX6A1, CPA4, CPEB3,
CR2, CRABP1, CRB3, CREB3L2, CRHR1, CROT, CRTAC1, CRYGS, CRYL1, CRYZL1, CSAD, CSF1R, CSRNP1, CSRP1, CTCFL, CTNNA3, CTNNB1, CTNND2, CTSB, CTTNBP2, CUL4B, CUX2, CWF19L1, CXADR, CXCL12,
CXCL5, CXCL6, CXCR4, CXXC4, CYB5R4, CYBRD1, CYP1A1, CYP24A1, CYP2U1, CYP39A1, CYP3A5, CYP7A1, DACH1, DACH2, DAPP1, DCLK1, DCLRE1C, DDX5, DENND2A, DERL3, DESI2, DHDDS, DHRS9, DIAPH1, DIAPH2,
DIAPH3, DIS3, DLST, DMD, DMRT1, DMRTC1, DMRTC1B, DMXL1, DNAAF11, DNAAF6, DNAH11, DNAH17, DNAH3, DNAI3, DNAI7, DNAJC7, DOCK4, DOK6, DOP1A, DPH1, DPH3, DPH3P1, DPYSL2, DPYSL4, DQX1,
DRAP1, DSC3, DSCAM, DSP, DST, DTNA, DTX3L, DUSP1, DUSP3, DUSP4, DUSP6, DYNC1LI2, DYNC2H1, DYNLL1, DYRK1A, DYRK1B, DYRK2, E2F3, E2F5, EDEM1, EDN1, EDNRA, EFCAB11, EFCAB14, EFHD1,
EGR1, EGR3, EHD2, EIF1AX, EIF1AY, EIF3C, EIF3CL, EIF3D, EIF3E, EIF3L, EIF4A2, EIF4A3, EIF4E3, EIF5A2, ELAVL2, ELMOD2, EMG1, EML2, EML4, ENPP4, ENY2, EPHA10, EPHA7, EPHB4, EPHX3,
EPN3, ERBB4, ERC1, ERG, ERN1, ERO1B, ESM1, ESRRG, ETS1, ETV4, ETV5, ETV6, EVI5, EXOC1, EXOSC3, EXT1, EYA4, EZH2, EZR, F11R, F2, F5, F8, F8A1, F8A2,
F8A3, FADS1, FADS2, FAM120A, FAM13C, FAM149B1, FAM193A, FAM199X, FAM20A, FAM3B, FAT3, FBLN1, FBXO15, FBXO28, FBXO36, FBXW10, FBXW10B, FBXW2, FCGBP, FCHO2, FDXR, FEM1A, FGD3, FGF12, FGF7,
FGFBP1, FGFR1, FHIP2A, FHL2, FILIP1, FKBP1A, FKBP1C, FKBP3, FKTN, FLRT2, FMN1, FMN2, FMNL2, FMNL3, FMO1, FN1, FNBP1L, FNDC3A, FOLR2, FOLR3, FOSB, FOSL2, FOXA2, FOXN4, FOXO1,
FRAS1, FREM1, FRMD4A, FRYL, FRZB, FSIP1, FST, FUOM, FZD10, FZD3, G0S2, GAB1, GABARAPL2, GABRA4, GABRB2, GABRB3, GABRE, GADD45B, GAL, GALNT13, GALR1, GAPDH, GAPDHS, GART, GATM,
GBP1, GBP2, GBP3, GCLM, GCNT2, GCSAM, GHRL, GIPR, GIT2, GLA, GLIPR1, GLP2R, GLYR1, GMFB, GMPPB, GNAS, GNB5, GNG10, GNG13, GNG2, GNG4, GNRH1, GOLGA1, GOLGA3, GOLGB1,
GOLM2, GPC3, GPC4, GPC6, GPLD1, GPM6A, GPR161, GPR45, GPSM2, GPX7, GRAMD1A, GRB2, GRIN2A, GRIN2C, GRK2, GRK4, GRPEL2, GRWD1, GSE1, GSKIP, GSTA1, GSTA2, GSTA3, GSTA5, GSTM2,
GSTM4, GTF2A1, GTF3C4, GULP1, H2AC21, H2AC4, H2AC8, H2AX, H2AZ1, H4C1, H4C11, H4C12, H4C13, H4C14, H4C15, H4C16, H4C2, H4C3, H4C4, H4C5, H4C6, H4C8, H4C9, HACE1, HADH,
HADHA, HAUS2, HBEGF, HDAC6, HDAC9, HDGF, HECTD1, HECTD2, HELLS, HELQ, HEMK1, HERC3, HIF3A, HINT1, HIP1R, HIPK3, HMCN1, HMG20A, HMGA2, HMGCS1, HMGN2, HMGN5, HNF1A, HNRNPA1, HNRNPA1L2,
HNRNPA1L3, HNRNPA3, HNRNPU, HOOK1, HOOK3, HP, HPGD, HPR, HPS3, HPSE, HRH1, HS6ST3, HSD17B6, HSP90AA1, HSP90AA4P, HSPA1A, HSPA8, HSPB8, HSPBP1, HTRA1, HUS1B, IAPP, IBTK, ICA1L, ICAM5,
ICE2, ID2, IDE, IER3, IFI44L, IFIT1, IFIT1B, IFNAR1, IFRD2, IGDCC3, IGDCC4, IGF1R, IGF2BP1, IGFBP3, IGFBP5, IKBIP, IKZF5, IL17F, IL20RA, IL22RA1, IL6R, IL6ST, IL9R, ILKAP, IMPACT,
INHBA, INHBC, INIP, INPP5D, INSM2, INTS6L, IPMK, IPO5, IQSEC1, IRAK4, IRF6, ISCU, ITGA8, ITGA9, ITGB2, ITIH5, ITPK1, IYD, JAK1, JAM2, JAM3, JMJD7-PLA2G4B, JOSD2, JUNB, KALRN,
KAT6B, KATNBL1, KCNB1, KCNE2, KCNE5, KCNK10, KCNK3, KCNK5, KCNN2, KCNN4, KCNT2, KCTD1, KCTD13, KDM4A, KIAA1143, KIF11, KIF9, KITLG, KLF12, KLF7, KLHDC1, KLHL14, KLHL15, KLHL18, KLHL22,
KLHL3, KLHL32, KLHL4, KLHL5, KLHL7, KLK1, KMT5B, KNL1, KNTC1, KRIT1, KRT14, KRT33A, KRTAP4-11, KRTAP4-12, KRTAP4-6, KRTAP4-7, KYNU, LAMA2, LAMC2, LANCL1, LARP4B, LBR, LBX1, LCA5L, LCE1B,
LCE1C, LCE1E, LCORL, LDHB, LDHD, LDLRAD4, LEFTY1, LEPR, LETM1, LGALSL, LGR5, LHB, LHCGR, LHFPL6, LHX9, LIN7A, LINC02210-CRHR1, LIPG, LIPH, LMAN1, LMOD1, LONRF3, LPP, LRCH2, LRP1,
LRP10, LRP1B, LRPAP1, LRRC14, LRRC17, LRRC2, LRRC8A, LRRK2, LRRN1, LRRN3, LRRTM2, LRRTM4, LTBP2, LY6K, LYPLA1, LYSMD1, LYZL4, M6PR, MADCAM1, MAFF, MAFK, MAGEB1, MAGEB2, MAGEB4, MAGEB6,
MAGEB6B, MAGEC2, MAGED1, MAGEL2, MAML2, MAML3, MAMLD1, MAN2A2, MANEA, MAOA, MAOB, MAP2K1, MAP3K13, MAP3K20, MAP3K8, MAP4K3, MAP4K5, MAPK10, MAPK1IP1L, MAPK4, MARK1, MARVELD2, MATN2, MBD5, MBNL3,
MBOAT2, MBTD1, MCCC2, MCEE, MCFD2, MCL1, MDFIC, MDGA1, MDH1B, MDK, MDM2, MECOM, MED13L, MEP1A, MERTK, MEST, METTL1, METTL9, MEX3B, MFGE8, MFSD12, MGAT3, MGLL, MICOS10-NBL1, MICU3,
MIF, MIMS2, MKLN1, MKNK2, MKX, MLEC, MLH3, MLLT1, MLLT10, MMD, MMP11, MMP19, MMS22L, MNDA, MNT, MOB1B, MPDU1, MPDZ, MPHOSPH8, MPLKIP, MRE11, MRGPRF, MROH8, MRPL1, MRPL51,
MSH2, MTCP1, MTHFD1L, MUC3A, MUC3B, MUC5AC, MVD, MVP, MYBBP1A, MYBL1, MYCBPAP, MYH2, MYH9, MYL6, MYO6, MYO9A, MYO9B, MYOF, MYOM2, MYOZ2, MYPN, N4BP2, N4BP2L1, N4BP2L2, NACA,
NACC2, NAIP, NAP1L1, NAP1L2, NAP1L3, NAPEPLD, NAV1, NAV3, NBEA, NBL1, NCF2, NCOA2, NCOR1, NDFIP2, NDOR1, NEBL, NECAB2, NECTIN1, NECTIN3, NEK11, NEK7, NEK9, NELL2, NES, NEURL1,
NF2, NFASC, NFAT5, NFE2, NFKB2, NGFR, NHLRC2, NHS, NIBAN3, NID1, NID2, NKX3-2, NMNAT2, NOCT, NOL3, NOL6, NOLC1, NPAS3, NPL, NPLOC4, NPTX2, NR0B1, NR1H2, NR2C2, NR4A1,
NRCAM, NREP, NRG1, NRIP1, NRP2, NRXN3, NSF, NTNG2, NUAK2, NUDCD1, NUDT10, NUDT11, NUDT12, NUP98, NUTF2, NUTM2A, NUTM2B, NUTM2D, NUTM2E, NUTM2F, NUTM2G, OAZ1, OCIAD1, OGT, OLIG1,
OLIG2, ONECUT1, OPN3, OR51E2, OR5L1, OR5L2, OR8B8, OR8D1, OR8D2, ORC3, OSBPL6, OSBPL8, OSGEPL1, OSMR, P2RY1, P3H2, P4HB, PA2G4, PAIP2, PALM2AKAP2, PAMR1, PANK1, PANK2, PANK3, PAQR8,
PARM1, PBX1, PCDH10, PCDH18, PCDH19, PCDH7, PCDH9, PCK1, PCLAF, PCLO, PCM1, PCNA, PCNP, PCSK1, PCSK9, PDCD6IP, PDE6B, PDGFRA, PDGFRB, PDZD2, PEG10, PGAP1, PGM3, PHIP, PHLDA1,
PHLDA2, PHLDB2, PHPT1, PI4K2B, PIEZO2, PIGZ, PIK3AP1, PIK3C2A, PIK3R1, PIK3R3, PIKFYVE, PITPNC1, PIWIL4, PKDREJ, PKIA, PKP2, PLA2G4B, PLA2G7, PLAAT3, PLAAT5, PLAG1, PLCB1, PLCH1, PLEK2, PLEKHG3,
PLEKHH2, PLPP7, PLSCR4, PLXDC1, PLXNA4, PLXNB1, PM20D2, PMAIP1, PMCH, PMCHL1, PMCHL2, PMS1, PNISR, PNLIPRP2, PNPLA7, POLK, POLR2A, POU5F1, POU5F1B, POU6F2, PPEF1, PPIA, PPIL6, PPM1A, PPP1R12A,
PPP1R12B, PPP1R14A, PPP1R14B, PPP2R3A, PPP2R5E, PPP3CC, PPP3R1, PPP3R2, PPP4R4, PRDM16, PRKACB, PRKCA, PRKD3, PRKG1, PRKN, PROS1, PROX1, PRSS23, PRSS35, PRUNE2, PSG1, PSG3, PSG4, PSG6, PSG7,
PSG8, PSG9, PSIP1, PSMD4, PTCH1, PTGR2, PTMA, PTP4A1, PTPN11, PTPN13, PTPRK, PTPRR, PUDP, PURB, PURG, PVR, PWWP3B, PYHIN1, RAB11FIP3, RAB11FIP4, RAB33A, RAB39B, RAB7B, RABGAP1L, RAD21,
RAD51B, RAD9A, RAD9B, RALGAPA1, RANBP1, RAP2C, RAPGEF6, RARS1, RASAL1, RASGEF1B, RASGRF1, RASGRP1, RASSF4, RB1, RBKS, RBP1, RCAN2, RCBTB2, RECK, REEP5, REL, RELB, RELL2, RELT, RFPL1,
RFPL2, RFPL3, RFPL4A, RFPL4AL1, RFTN2, RFX6, RGP1, RGS20, RGS4, RGS5, RHEBL1, RHOC, RHOT1, RHOXF1, RHPN2, RHPN2P1, RIBC2, RIMS2, RIOX2, RIPOR2, RNASEH1, RNF14, RNF141, RNF32, RNF38,
ROBO2, RORB, RP2, RPL10L, RPL13, RPL17, RPL21, RPL22, RPL3, RPL30, RPL34, RPL36A, RPL37, RPL38, RPL6, RPL7, RPL7A, RPL9, RPLP0, RPLP0P6, RPLP1, RPS10, RPS15A, RPS2, RPS25,
RPS28, RPS3, RPS3A, RPS6KA3, RPSA, RPSA2, RPUSD1, RRP12, RRP15, RRP7A, RRP7BP, RRP9, RSAD2, RTKN2, RTL5, RTL6, RTL9, RTRAF, RUNX1, S1PR5, SACK1B, SAG, SAMD4A, SANBR, SBSPON,
SCAF11, SCAMP1, SCAMP2, SCG3, SCLY, SCN9A, SCOC, SCUBE2, SDC4, SEC24A, SEC62, SECTM1, SEL1L, SELENOH, SELENOP, SEMA3D, SEMA3E, SEMA5A, SEMA6A, SENP6, SENP7, SERF2, SERPINB8, SERPINB9, SERPINE1,
SERTAD1, SFRP2, SFRP4, SGPL1, SGSM3, SH3BGRL, SH3BP4, SH3RF2, SH3YL1, SHLD2, SHOX2, SHPRH, SIAE, SKIC3, SLAMF7, SLC16A14, SLC17A5, SLC1A1, SLC1A2, SLC22A3, SLC22A4, SLC24A5, SLC25A24, SLC25A51, SLC25A52,
SLC26A7, SLC2A1, SLC2A13, SLC2A5, SLC30A2, SLC35A3, SLC35A4, SLC35F6, SLC38A2, SLC39A14, SLC3A2, SLC40A1, SLC44A2, SLC4A4, SLC6A15, SLC6A16, SLC6A6, SLC7A10, SLC7A11, SLC7A5, SLC8A3, SLC9D1, SLCO4A1, SLITRK3, SLITRK5,
SLN, SLPI, SMAD7, SMAP1, SMARCA1, SMARCE1, SMC1B, SMC5, SMOC1, SMOC2, SMPX, SNAI1, SNAP25, SNCAIP, SNX10, SNX14, SNX16, SOCS1, SOCS4, SORCS1, SOS2, SOX11, SP1, SP140, SP140L,
SP8, SPAG17, SPAG8, SPAG9, SPATA6, SPATA7, SPDYA, SPDYE4, SPINK1, SPOCK2, SPRED2, SPRY4, SRCIN1, SRGAP2, SRI, SRP9, SRPRB, SRPX2, SRR, SSPN, SSR3, SSTR4, SSX2IP, ST6GALNAC2, STAG3,
STAU2, STC2, STIM2, STIP1, STK31, STON1, STON1-GTF2A1L, STX11, STX7, STXBP5L, STYK1, SUCLA2, SUGCT, SUGT1, SULF1, SULF2, SUPT16H, SURF6, SUZ12, SYCP2, SYNE2, SYTL4, TAC1, TAC3, TAF5L,
TAFA2, TAGLN, TAS2R10, TBC1D32, TBC1D5, TBL1XR1, TBX21, TCEA2, TCEAL7, TCIM, TDRKH, TENM4, TESMIN, TET1, TET2, TEX10, TFDP1, TFDP3, TFF3, TFPI, TFPI2, TGFB2, TGFBI, THADA, THBS1,
THG1L, TIGAR, TK2, TLE2, TLE3, TLE5, TLR3, TMEM120A, TMEM268, TMEM35A, TMEM47, TMOD2, TMPRSS2, TMSB4X, TMTC1, TMX1, TNC, TNFRSF11B, TNFRSF12A, TNFRSF21, TNFSF10, TNFSF4, TNKS2, TNNC2, TNPO1,
TNPO3, TOP2A, TOX, TOX3, TP53INP1, TPM1, TPM4, TRABD, TRAM1, TRAPPC6B, TRIAP1, TRIM11, TRIM24, TRIM34, TRIM43, TRIM43B, TRIM44, TRIM49, TRIM49B, TRIM49C, TRIM49D1, TRIM49D2, TRIM50, TRIM51, TRIM51G,
TRIM64, TRIM64B, TRIM64C, TRIM77, TRMT1L, TRMT9B, TRPC1, TRPM6, TSC22D1, TSGA10, TSPAN12, TSPAN2, TSPAN32, TSPAN9, TSPOAP1, TSPYL2, TST, TTC3, TTC33, TUBA4A, TUBB, TUBGCP3, TUFT1, TUSC3, TWF1,
TXNDC16, TXNIP, TXNRD1, UBC, UBE2E1, UBE2I, UGT8, UNC45B, UPF1, UPP1, USF3, USP31, USP36, UTRN, VAMP7, VAV1, VAV3, VCL, VDAC2, VDR, VEGFA, VGLL4, VIM, VNN1, VPS13A,
VPS13B, VPS13D, VPS41, VPS52, VSNL1, VSTM4, WAPL, WARS1, WASHC4, WBP4, WDFY4, WDHD1, WDR33, WDR37, WDR43, WDR82, WFDC2, WNT16, WNT4, WWC1, WWOX, XBP1, XRN1, YARS1, YARS2,
YBX1, YTHDC1, ZAP70, ZBED3, ZBTB1, ZBTB24, ZC3H6, ZCCHC2, ZCCHC7, ZDHHC21, ZFAND3, ZFP28, ZFP82, ZFP90, ZFP91, ZFYVE16, ZKSCAN1, ZMAT3, ZNF107, ZNF117, ZNF160, ZNF208, ZNF24, ZNF25, ZNF267,
ZNF275, ZNF277, ZNF32, ZNF347, ZNF365, ZNF367, ZNF385B, ZNF423, ZNF469, ZNF471, ZNF486, ZNF490, ZNF506, ZNF518A, ZNF521, ZNF566, ZNF585A, ZNF585B, ZNF595, ZNF606, ZNF623, ZNF655, ZNF665, ZNF679, ZNF708,
ZNF711, ZNF716, ZNF718, ZNF722, ZNF726, ZNF728, ZNF729, ZNF732, ZNF735, ZNF836, ZNF841, ZNF880, ZNF90, ZNF91, ZNF99, ZNG1A, ZNG1B, ZNG1C, ZNG1E, ZNG1F, ZP3, ZRANB2, ZRANB3, ZSCAN4

Gene set: PMC2694838-1471-2164-10-241-S2.xls-Sheet1-Regulated Genes By ZNF191 Knockdown ZNF24
Study: PMC2694838
